Curated Gene Ontology annotations of one organism
Evidence codes: EXP inferred from experiment; IDA direct assay

polysaccharide catabolic process (biological process, GO:0000272)
- csxA (Exo-beta-D-glucosaminidase): involved in, IDA PMID:2351651

vancomycin biosynthetic process (biological process, GO:0033072)
- gtfC (Glycosyltransferase GtfC): involved in, IDA PMID:15070728; involved in, IDA PMID:11294642
- gtfA (dTDP-epi-vancosaminyltransferase): involved in, IDA PMID:15070728
- hpgT ((S)-3,5-dihydroxyphenylglycine transaminase): involved in, IDA PMID:11137816
- O52791 (4-hydroxymandelate synthase): involved in, IDA PMID:11137816
- gtfD (Devancosaminyl-vancomycin vancosaminetransferase): involved in, IDA PMID:15122882
- gtfE (Glycosyltransferase GtfE): involved in, IDA PMID:11294642
- hmo (4-hydroxymandelate oxidase): involved in, IDA PMID:11137816; involved in, IDA PMID:12240298
- gtfB (Vancomycin aglycone glucosyltransferase): involved in, IDA PMID:11470430

extracellular region (cellular component, GO:0005576)
- csxA: located in, EXP PMID:16316314; located in, IDA PMID:2351651

3-hydroxyacyl-CoA dehydratase activity (molecular function, GO:0018812)
- dpgB (Enoyl-CoA-hydratase): enables, EXP PMID:11752437
- dpgD (Enoyl-CoA-hydratase): enables, EXP PMID:11752437

4-hydroxymandelate synthase activity (molecular function, GO:0050585)
- O52791: enables, IDA PMID:11137816

FMN binding (molecular function, GO:0010181)
- hmo: enables, IDA PMID:12240298; enables, IDA PMID:11137816

acyltransferase activity, transferring groups other than amino-acyl groups (molecular function, GO:0016747)
- dpgA (3,5-dihydroxyphenylacetyl-CoA synthase): enables, IDA PMID:14744141

enoyl-CoA hydratase activity (molecular function, GO:0004300)
- dpgB: enables, IDA PMID:11752437
- dpgD: enables, IDA PMID:11752437

exo-1,4-beta-D-glucosaminidase activity (molecular function, GO:0052761)
- csxA: enables, EXP PMID:16316314; enables, EXP PMID:2351651

hexosyltransferase activity (molecular function, GO:0016758)
- gtfC: enables, IDA PMID:11294642; enables, IDA PMID:15070728
- gtfA: enables, IDA PMID:15070728
- gtfD: enables, IDA PMID:15122882
- gtfE: enables, IDA PMID:11294642
- gtfB: enables, IDA PMID:11470430

hydrolase activity, hydrolyzing O-glycosyl compounds (molecular function, GO:0004553)
- csxA: enables, IDA PMID:2351651

iron ion binding (molecular function, GO:0005506)
- O52791: enables, IDA PMID:18215022

oxidoreductase activity, acting on single donors with incorporation of molecular oxygen, incorporation of two atoms of oxygen (molecular function, GO:0016702)
- dpgC ((3,5-dihydroxyphenyl)acetyl-CoA 1,2-dioxygenase): enables, IDA PMID:11752437

oxidoreductase activity, acting on the CH-OH group of donors, oxygen as acceptor (molecular function, GO:0016899)
- hmo: enables, IDA PMID:11137816; enables, IDA PMID:12240298

transaminase activity (molecular function, GO:0008483)
- hpgT: enables, IDA PMID:11137816

Organism: Amycolatopsis orientalis
